Set: retinal outer plexiform layer
Species: Danio rerio
Database: FishEnrichr library Phenotype GeneRIF Predicted zscore
Set type: genes predicted for the term from their co-expression with genes already linked to it

Genes (96):
- snap25a (synaptosome associated protein 25a)
- vsx1 (visual system homeobox 1 homolog, chx10-like)
- ewsr1a (EWS RNA binding protein 1a)
- clstn1 (calsyntenin 1)
- slc1a2b (solute carrier family 1 member 2b)
- isl1a (ISL LIM homeobox 1a)
- hs3st3l (heparan sulfate (glucosamine) 3-O-sulfotransferase 3-like)
- col4a6 (collagen, type IV, alpha 6)
- fez1 (fasciculation and elongation protein zeta 1 (zygin I))
- irx4a (iroquois homeobox 4a)
- cacng2a (calcium voltage-gated channel auxiliary subunit gamma 2a)
- gphna (gephyrin a)
- dlx1a (distal-less homeobox 1a)
- notch3 (notch receptor 3)
- opn4.1 (opsin 4.1)
- pax6a (paired box 6a)
- slc6a5 (solute carrier family 6 member 5)
- dpysl3 (dihydropyrimidinase like 3)
- s1pr1 (sphingosine-1-phosphate receptor 1)
- rho (rhodopsin)
- epha4a (eph receptor A4a)
- six3b (SIX homeobox 3b)
- crhb (corticotropin releasing hormone b)
- col4a5 (collagen type IV alpha 5 chain)
- ptmab (prothymosin alpha b)
- gap43 (growth associated protein 43)
- pax6b (paired box 6b)
- mab21l1 (mab-21-like 1)
- hmx1 (H6 family homeobox 1)
- thrb (thyroid hormone receptor beta)
- elovl4b (ELOVL fatty acid elongase 4b)
- robo2 (roundabout, axon guidance receptor, homolog 2 (Drosophila))
- ascl1a (achaete-scute family bHLH transcription factor 1a)
- otpb (orthopedia homeobox b)
- tfap2a (transcription factor AP-2 alpha)
- sox2 (SRY-box transcription factor 2)
- dbx1b (developing brain homeobox 1b)
- ccdc136b (coiled-coil domain containing 136b)
- shox (shox homeobox)
- gsk3ba (glycogen synthase kinase 3 beta, genome duplicate a)
- six6b (SIX homeobox 6b)
- bhlhe22 (basic helix-loop-helix family, member e22)
- six7 (SIX homeobox 7)
- gatd3l (glutamine amidotransferase class 1 domain containing 3, like)
- gbx2 (gastrulation brain homeobox 2)
- prdm12b (PR domain containing 12b)
- eno2 (enolase 2)
- opn1lw1 (opsin 1 (cone pigments), long-wave-sensitive, 1)
- mlc1 (modulator of VRAC current 1)
- gja10b (gap junction protein alpha 10 b)
- slc4a4a (solute carrier family 4 member 4a)
- sox5 (SRY-box transcription factor 5)
- cntn1b (contactin 1b)
- boc (BOC cell adhesion associated, oncogene regulated)
- inab (internexin neuronal intermediate filament protein, alpha b)
- slc17a7a (solute carrier family 17 member 7a)
- fezf2 (FEZ family zinc finger 2)
- tox (thymocyte selection-associated high mobility group box)
- meis1b (Meis homeobox 1 b)
- tet3 (tet methylcytosine dioxygenase 3)
- prnpa (prion protein a (Kanno blood group))
- nr2e1 (nuclear receptor subfamily 2, group E, member 1)
- nkx6-2 (NK6 homeobox 2)
- camk2g1 (calcium/calmodulin dependent protein kinase II gamma 1)
- ndrg4 (NDRG family member 4)
- pou3f2b (POU class 3 homeobox 2b)
- nxph1 (neurexophilin 1)
- chn1 (chimerin 1)
- ascl1b (achaete-scute family bHLH transcription factor 1b)
- fus (FUS DNA/RNA binding protein)
- otpa (orthopedia homeobox a)
- pitx2 (paired-like homeodomain 2)
- dla (deltaA)
- otx2b (orthodenticle homeobox 2b)
- chd5 (chromodomain helicase DNA binding protein 5)
- fabp7a (fatty acid binding protein 7, brain, a)
- npy (neuropeptide Y)
- isl2a (ISL LIM homeobox 2a)
- neurog1 (neurogenin 1)
- sp9 (sp9 transcription factor)
- top2b (DNA topoisomerase II beta)
- opn1sw2 (opsin 1 (cone pigments), short-wave-sensitive 2)
- vsx2 (visual system homeobox 2)
- nr2f1a (nuclear receptor subfamily 2, group F, member 1a)
- evx2 (even-skipped homeobox 2)
- inaa (internexin neuronal intermediate filament protein, alpha a)
- rbp3 (retinol binding protein 3)
- nme2a (NME/NM23 nucleoside diphosphate kinase 2a)
- cep290 (centrosomal protein 290)
- en2a (engrailed homeobox 2a)
- sptan1 (spectrin alpha, non-erythrocytic 1)
- crb1 (crumbs cell polarity complex component 1)
- cdh2 (cadherin 2, type 1, N-cadherin (neuronal))
- ndrg1b (N-myc downstream regulated 1b)
- rhol (rhodopsin, like)
- nr2f2 (nuclear receptor subfamily 2, group F, member 2)
